GO term: nicotinate phosphoribosyltransferase activity
Species: Danio rerio
Database: Gene Ontology annotations
Description: Catalysis of the reaction: nicotinate + 5-phospho-alpha-D-ribose 1-diphosphate + ATP + H2O = nicotinate beta-D-ribonucleotide + ADP + phosphate + diphosphate.
Identifier: GO:0004516
Parent terms: is a ligase activity, forming carbon-nitrogen bonds
Aspect: molecular function
Evidence codes: IBA biological aspect of ancestor; IEA electronic annotation; ISS sequence or structural similarity

Genes annotated directly (1):
- naprt (nicotinate phosphoribosyltransferase): enables, IEA; ISS; IBA
